Gene list: PMC10363146-41598 2023 38681 MOESM1 ESM.pdf-458-MAFF MAFF
Species: Homo sapiens
Database: Enrichr library Rummagene transcription factors
Study: PMC10363146
Set type: gene sets mined from supplementary tables of open-access papers
Resource: https://rummagene.com/

Genes (28):
- JMJD6 (jumonji domain containing 6, arginine demethylase and lysine hydroxylase)
- PLA2G2A (phospholipase A2 group IIA)
- SERPINB8 (serpin family B member 8)
- LINGO1 (leucine rich repeat and Ig domain containing 1)
- TMEM39A (transmembrane protein 39A)
- RGS9 (regulator of G protein signaling 9)
- ODF2 (outer dense fiber of sperm tails 2)
- CCL4L2 (C-C motif chemokine ligand 4 like 2)
- ZSWIM2 (zinc finger SWIM-type containing 2)
- IL2RA (interleukin 2 receptor subunit alpha)
- KCTD11 (potassium channel tetramerization domain containing 11)
- CCL4L1 (C-C motif chemokine ligand 4 like 1)
- CASP4 (caspase 4)
- MS4A1 (membrane spanning 4-domains A1)
- POLD3 (DNA polymerase delta 3, accessory subunit)
- CRKL (CRK like proto-oncogene, adaptor protein)
- RGS2 (regulator of G protein signaling 2)
- MSH6 (mutS homolog 6)
- SCNN1B (sodium channel epithelial 1 subunit beta)
- POLR2D (RNA polymerase II subunit D)
- FFAR3 (free fatty acid receptor 3)
- ARID5B (AT-rich interaction domain 5B)
- LRRFIP1 (LRR binding FLII interacting protein 1)
- CCL4 (C-C motif chemokine ligand 4)
- TNFRSF1A (TNF receptor superfamily member 1A)
- DCLRE1B (DNA cross-link repair 1B)
- CASP5 (caspase 5)
- GPR42 (G protein-coupled receptor 42)
